# Carcinoma of the vocal tract

Organism: Homo sapiens
Source: Enrichr library Rare Diseases AutoRIF ARCHS4 Predictions
Set type: genes associated with a disease
Resource: https://amp.pharm.mssm.edu/geneshot/

Genes (200):
ADRM1, AHCY, AIMP2, AK4, ANXA2, ANXA5, AP2S1, ARPC1A, ATP5MC1, AURKAIP1, BCAP31, C14orf119, CAVIN3, CBR1, CCT5, CCT6A, CCT7, CD320, CD63, CD9, CDC123, CFB, CKS1B, COA4, COL9A3,
COPS6, COX6A1, CTD-2182N23.1, DAD1, DBI, DDOST, DDT, DTYMK, DUSP14, DYNLL1, ECHS1, EEF1E1, EIF2S2, EIF3I, EIF4EBP1, EIF5A, EIF6, ERAL1, ETV4, FOXE1, FUCA2, GAPDHP15, GAPDHP28, GAPDHP36, GAPDHP40,
GAPDHP52, GAPDHP75, GCSH, GMNN, GPX4, GRPEL2P2, GSTO1, HSD17B10, ILF2, INPP5J, IYD, KCNJ16, KDELR2, LDHA, LMAN2, LMNA, LSM3, MDH2, MGST1, MIF, MRPL11, MRPL13, MRPL14, MRPL15, MRPL17,
MRPL27, MRPL36, MRPL37, MRPL51, MRPS15, MRPS24, MRPS7, MTCH2, MYDGF, MYL12B, NAA10, NDUFAB1, NDUFC2, NDUFS6, NDUFS8, NHP2, NME2, NOP10, NOP16, NTMT1, OSTC, OTUD6B, PARK7, PDCD5, PDIA4,
PDIA6, PGAM1, PHB1, PHLDA2, PIH1D1, PNO1, POLD2, POLR2C, POLR2E, POLR2L, POMP, POP7, POR, PPIA, PPIB, PPIC, PRDX1, PRDX3, PRDX4, PRDX6, PSMA2, PSMA3, PSMA5, PSMA7, PSMB1,
PSMB2, PSMB3, PSMB4, PSMB5, PSMB6, PSMB7, PSMC2, PSMC3, PSMD11, PSMD8, RAB17, RAB34, RAN, RARRES2, REXO2, RHOC, RP11-347H15.2, RP11-378G13.2, RPL39L, S100A10, S100A11, S100A13, S100A16, S100A6, SDHB,
SDHD, SEC13, SEC61G, SLC17A5, SLC25A5, SLC26A4, SLC26A7, SLC39A1, SLC39A14, SLCO4A1, SLIRP, SMS, SNRPB, SNRPC, SNRPD2, SNRPD3, SNRPG, SPR, SPRY2, SSBP1, STEAP3, STOML2, SUMO1, TAS2R63P, TIMM10,
TIMM13, TIMM23, TK1, TMED10P1, TMED10P2, TMEM147, TMEM14C, TNFRSF12A, TOMM22, TOMM5, TPI1, TPO, TRIP6, TRMT112, TSHR, TUBB6, TUBG1, TXN, TXNDC17, UBE2L3, UQCRC1, WDR77, YARS2, YIF1A, ZBED10P
